Organism: Sus scrofa
Source: Gene Ontology annotations
Aspect: molecular function
Evidence codes: IEA electronic annotation

Genes annotated directly (1):
- TSTD1: enables, IEA

GO term: thiosulfate-thiol sulfurtransferase activity
Catalysis of the reaction: thiosulfate + 2 glutathione = glutathione disulfide + hydrogen sulfide + sulfite + 2 H+.
Identifier: GO:0050337
Synonyms: thiosulphate-thiol sulphurtransferase activity
Parent terms: is a sulfurtransferase activity
